# ubiquitinated protein absent from cell during vegetative growth

Organism: Schizosaccharomyces pombe
Source: PomBase single-locus phenotype annotations

A cell phenotype observed in the vegetative growth phase of the life cycle in which the amount of ubiquitinated protein measured in a cell is too low to detect. Total protein or a specific protein may be affected.

Genes whose perturbation gives this phenotype (2):
- ubp15 (ubiquitin hydrolase Ubp15): ubp15+ (wild_type, Overexpression, Western blot assay) PMID:27151298
- ubp16 (ubiquitin hydrolase Ubp16): ubp16+ (wild_type, Overexpression, Western blot assay) PMID:27151298

Identifier: FYPO:0005678
Synonyms: ubiquitylated protein absent from cell during vegetative growth; undetectable cellular ubiquitinated protein level during vegetative growth
Parent terms: is a protein absent from cell during vegetative growth
